Kinase: EPHB3 (EPH receptor B3)
Species: Homo sapiens
Database: KEA3, ARCHS4.coexp library
Content: genes co-expressed with the kinase across public RNA-seq samples

Co-expressed genes (300):
ACAP3, ADAM15, ADAMTS15, ADAMTS7, ADCY6, ADGRL1, AFDN, AGAP1, AGRN, AHDC1, AKT1, ALDH3B2, ANKRD13B, ANO8, APP, AQP5, ARHGAP39, ARVCF, ASAP3, ATN1, AUTS2, B3GNT3, B4GALNT3, B4GALNT4, B4GALT2,
BAG6, BCAM, BCAR1, BICDL2, BMP7, BOC, BTBD2, CACNA1H, CACNB3, CADM4, CALML5, CAMSAP3, CASKIN2, CASZ1, CBLC, CCDC8, CD276, CDC42BPB, CDC42BPG, CDC42EP1, CDC42EP4, CDC42EP5, CDH3, CDSN, CELSR1,
CELSR2, CEP170B, CHPF, CHST3, CLDN3, CLSTN1, CNOT12, CNTFR, COL16A1, COL17A1, COL18A1, CPSF1, CPXM1, CRABP2, CRACR2B, CRB2, CRIP2, CTNNBIP1, CTNND1, CTXN1, CYTH2, DAB2IP, DAG1, DCHS1, DDAH2,
DDR1, DGCR2, DLG5, DLGAP4, DMKN, DPYSL4, DSC2, DSG3, DSP, DTX4, DVL3, EFNA3, EFNB1, EFS, EHF, ELMO3, ENTPD2, EPHB2, EPHB4, EPN3, EPPK1, EPS8L1, EPS8L2, ERBB3, ERF,
ESRP2, EVPL, EXTL3, FAM171A2, FAM234A, FAM3D, FBRSL1, FHOD3, FKBP10, FOXC1, FOXP4, FSCN1, FXYD3, FZD1, FZD8, GIPC1, GJB3, GLIS2, GNA11, GNAZ, GOLGA2P7, GOLM1, GPC1, GPC2, GPR107,
GPR153, GPSM1, GRHL1, GRHL3, GTF3AP6, HEPH, HES4, HR, HS6ST1, IFFO2, IGFBP2, IGHV3-22, IGSF3, IGSF9, IL17RD, INTS1, IRF6, IRX1, IRX3, IRX5, ITGA6, ITGB4, IVL, JAG2, JUP,
KLF5, KLHDC8A, KRT14, KRT16, KRT17, KRT6A, KRT6B, LAMA5, LAMB2, LLGL1, LRP5, LSR, LYPD3, LZTS2, MACROH2A2, MAGED4B, MAGEF1, MAP6, MARCKSL1, MAST2, MATCAP1, MDFI, MDK, MEGF8, METRN,
MEX3A, MIDN, MLLT1, MMP15, MRC2, MTA1, MTCL2, MUC6, MYH14, MYL7, NAT14, NCOR2, NDST1, NECTIN1, NEO1, NES, NFATC4, NFIX, NHSL3, NLGN2, NOTCH3, NPDC1, NR2F6, NUMA1, NYNRIN,
OBSL1, OPLAH, PATZ1, PCGF2, PERP, PIK3R2, PKP1, PKP3, PLEKHA6, PLXNA1, PLXNA3, PLXNB1, PLXNB2, PODXL2, POU3F3, PPDPF, PPL, PPP1R13L, PPP1R16A, PPP1R1B, PROM2, PRR12, PRR36, PRRC2B, PRSS8,
PTK7, PTMS, PTOV1, PTPRF, PTPRS, RAB11FIP3, RAB25, RAI1, RAPGEFL1, RBBP8NL, RCOR2, REPIN1, RGL2, RHBDF1, RPL13, RPL17P25, RPS15AP38, RTKN, SACK1H, SBSN, SCRIB, SEMA3F, SERINC2, SFN, SFRP1,
SGSM2, SH3BP4, SH3GL1, SHROOM3, SIPA1L2, SIX5, SLC12A2, SLC2A4RG, SMARCA4, SMO, SOX1, SOX12, SOX9, SPINT1, SPRR1A, SREBF1, SREBF2, SSH3, ST14, TCAF1, TEAD2, TEAD3, TGM1, TJP3, TMEM132A,
TNPO2, TNRC18, TNS4, TP53I11, TPRN, TRAF4, TRIM29, TRPM4, TSC2, TSPAN11, TSPAN9, UBA1, VANGL2, VGLL4, VWA1, WIZ, WNK2, ZIC1, ZMIZ2, ZNF205, ZNF219, ZNF358, ZNF618, ZNF664, ZNF750
